GO term: hepatocyte growth factor receptor activity
Species: Xenopus tropicalis
Database: Gene Ontology annotations
Description: Combining with hepatocyte growth factor receptor ligand and transmitting the signal across the plasma membrane to initiate a change in cell activity.
Identifier: GO:0005008
Synonyms: hepatocyte growth factor-activated receptor activity; HGF receptor activity; HGF-activated receptor activity
Parent terms: is a transmembrane receptor protein tyrosine kinase activity
Aspect: molecular function
Evidence codes: IBA biological aspect of ancestor

Genes annotated directly (1):
- met (MET proto-oncogene, receptor tyrosine kinase): enables, IBA
